Set: regulation of receptor-mediated endocytosis (GO:0048259)
Species: Caenorhabditis elegans
Database: WormEnrichr library GO Biological Process AutoRIF Predicted zscore
Set type: genes predicted for the term from their co-expression with genes already linked to it

Genes (200):
B0507.2, T02E9.5, skr-21, ptp-4A2, tag-120, mig-38, F41E6.5, dgn-1, M03D4.4, dsh-1, afd-1, gid-2, F57A8.1, ags-3, elt-3, F09C8.2, efhd-1, cec-1, cbp-1, ain-1, aakb-1, sup-37, F43G6.4, mig-10, apb-1,
T26C12.3, F36D4.5, K04B12.2, irx-1, ncl-1, pptr-1, dpy-27, cit-1.2, maea-1, lit-1, F13C5.2, let-526, lin-66, goa-1, ddr-2, csnk-1, sup-12, pes-4, let-19, sma-9, lron-11, magu-2, mig-2, epc-1, epn-1,
flcn-1, R02D5.1, F57G12.1, nex-4, sek-1, rho-1, F59C12.3, zfp-1, miz-1, dmd-7, pqn-53, jmjd-3.1, smp-1, K09F5.6, cnt-2, ina-1, C17H11.6, tmem-184, saeg-2, ZC443.3, toca-1, T23B3.2, bam-2, wnk-1, mig-22,
wht-1, Y119C1B.10, tag-196, exc-4, ceh-20, nhr-49, atg-2, lhpp-1, vab-3, pxf-1, ark-1, zag-1, rcan-1, pros-1, asd-2, T18D3.6, Y48G1C.12, nra-3, W06H8.6, mbk-2, bet-1, rig-1, mig-15, gpb-1, K10C3.4,
cst-1, frm-7, pxd-1, C05D9.7, F52G3.1, arrd-25, nosr-1, ceh-13, dct-1, dlg-1, ceh-16, cdc-14, din-1, F20C5.6, C16H3.3, ksr-1, lin-1, kin-19, sox-2, ftt-2, pmk-3, T09B4.5, puf-9, F53A2.9, pmk-1,
eat-16, lgg-2, M163.1, vab-23, M02E1.1, F53B3.5, let-607, cey-1, W06A7.4, sqst-1, epg-9, egl-30, pqn-18, R10E11.6, F07C6.4, mig-13, lsy-22, nhr-32, scd-1, hpk-1, egl-27, pha-4, C33D9.6, sec-24.2, R04E5.8,
pqn-80, hmp-1, cwn-2, arx-6, iff-2, alg-1, T19C3.4, pdcd-2, F26F12.3, B0286.1, somi-1, rab-14, F33G12.6, sucl-1, sdn-1, C02B10.3, C05E11.3, nhr-1, unc-84, Y82E9BR.14, Y71A12B.18, lin-59, casc-3, bed-2, pac-1,
skr-19, mnp-1, F18C5.10, tth-1, hmg-1.1, dhcr-7, pab-2, C05A9.2, nsy-1, hmr-1, egl-44, obr-3, ldb-1, dip-2, pmpl-1, ham-2, T28F4.1, kal-1, dpy-21, let-60, hrpa-2, atf-6, igcm-3, hlh-30, F46C8.3
